PMC4113681 F1
Homo sapiens, Enrichr library PFOCR Pathways 2023

Study: PMC4113681
Set type: genes read from a pathway figure of a published paper
Resource: https://pfocr.wikipathways.org/

Genes (10):
CBL GRB2 GAB1 RAC1 TGFB1 CS CDC42 MYC SIAH2 CRK
